negative regulation of immature T cell proliferation in thymus
Bos taurus, Gene Ontology annotations

Any process that stops, prevents, or reduces the frequency, rate or extent of immature T cell proliferation in the thymus.

Identifier: GO:0033088
Synonyms: negative regulation of thymic T cell proliferation; negative regulation of thymocyte cell proliferation; negative regulation of thymocyte proliferation
Parent terms: is a regulation of immature T cell proliferation in thymus; is a negative regulation of T cell differentiation in thymus; is a negative regulation of immature T cell proliferation
Regulates: negatively regulates immature T cell proliferation in thymus
Aspect: biological process
Evidence codes: IEA electronic annotation; ISS sequence or structural similarity

Genes annotated directly (3):
- BMP4 (bone morphogenetic protein 4): involved in, IEA; ISS
- IHH (Indian hedgehog signaling molecule): involved in, IEA
- TMEM131L (transmembrane 131 like): involved in, IEA
